microRNA set: CCUUGGC
Species: Mus musculus
Database: miEAA, miRBase Seed family mature

microRNAs (1):
- mmu-miR-212-5p
